Organism: Danio rerio
Source: Alliance of Genome Resources disease annotations
Evidence codes: IEA electronic annotation

Associated genes (1):
- gfer (growth factor, augmenter of liver regeneration (ERV1 homolog, S. cerevisiae)): implicated via orthology, IEA based on ERV1 (Sce)

Further genes annotated to more specific terms (6):
amph bin1b bin2b map3k20a spega spegb

Disease: autosomal recessive centronuclear myopathy
A centronuclear myopathy that has material basis in autosomal recessive inheritance.
Identifier: DOID:0111216
Synonyms: AR-CNM; centronuclear myopathy, recessive; myotubular myopathy, autosomal recessive
Parent terms: is a autosomal recessive disease; is a centronuclear myopathy; is a congenital structural myopathy
Child terms with annotated genes: centronuclear myopathy 2 (3); centronuclear myopathy 6 with fiber-type disproportion (1); centronuclear myopathy 5 (2)
